Organism: Homo sapiens
Source: miEAA, NPInter mature

microRNAs (21):
- hsa-miR-555
- hsa-miR-15b-5p
- hsa-miR-519b-3p
- hsa-miR-1827
- hsa-miR-940
- hsa-miR-497-3p
- hsa-miR-16-1-3p
- hsa-miR-424-5p
- hsa-miR-519c-3p
- hsa-miR-330-3p
- hsa-miR-665
- hsa-miR-4316
- hsa-miR-129-2-3p
- hsa-miR-195-3p
- hsa-miR-328-3p
- hsa-miR-519a-3p
- hsa-miR-23b-3p
- hsa-miR-185-3p
- hsa-miR-488-3p
- hsa-miR-455-3p
- hsa-miR-129-5p

microRNA set: MPV17
